# medial membrane band

Organism: Candida albicans SC5314
Source: Gene Ontology annotations
Aspect: cellular component
Evidence codes: IEA electronic annotation

A sterol-rich region of the plasma membrane which forms at the cell surface overlying the contractile ring and spreads into the invaginating plasma membrane surrounding the septum.

Genes annotated directly (3):
- GAP2 (amino acid permease): located in, IEA
- GAP1 (Gap1p): located in, IEA
- HOF1 (formin-binding protein): located in, IEA

Identifier: GO:0032178
Parent terms: is a cellular anatomical structure; part of plasma membrane; part of cell division site
